Disease: Cerebellar vermis atrophy
Species: Homo sapiens
Database: DisGeNET, all sources
UMLS: C0742028
Class: Finding

Score 0.1 to 0.3 (32):
KIF1A, CACNA1A, DAB1, GJB1, GRID2, HTT, ITPR1, MME, EXOSC9, PRKCG, QARS1, ATXN8OS, SCN8A, TRPC3, SLC35A2, XRCC4, SYN3, CNTNAP1, CACNA1G, CACNA2D2, PEX16, PUM1, TUBB4A, SETX, PIK3R5,
SACS, TDP1, SCYL1, FA2H, RNU12, TMEM240, ATXN8
